Organism: Homo sapiens
Source: Probes & Drugs

Targets (4):
- ADORA1 (adenosine A1 receptor): cellular pActivity 4.12
- CYP1A2 (cytochrome P450 family 1 subfamily A member 2): biochemical pActivity 4.7
- CYP2C9 (cytochrome P450 family 2 subfamily C member 9): biochemical pActivity 4.55
- TMIGD3 (transmembrane and immunoglobulin domain containing 3): cellular pActivity 4.87

Compound: PD241285
